Polyarteritis Nodosa
Homo sapiens, Harmonizome dataset CTD Gene-Disease Associations

Link: http://ctdbase.org/detail.go?type=disease&acc=MESH:D010488
Set type: disease
Association: gene-disease associations by manual literature curation
Measurement: association by literature curation

Genes (16):
- CYP3A4 (cytochrome P450 family 3 subfamily A member 4)
- ABCB1 (ATP binding cassette subfamily B member 1)
- NOS2 (nitric oxide synthase 2)
- TNF (tumor necrosis factor)
- CASP3 (caspase 3)
- CAT (catalase)
- BAX (BCL2 associated X, apoptosis regulator)
- RELA (RELA proto-oncogene, NF-kB subunit)
- REN (renin)
- TGFB1 (transforming growth factor beta 1)
- EGR1 (early growth response 1)
- BCL2 (BCL2 apoptosis regulator)
- MAPK1 (mitogen-activated protein kinase 1)
- IL6 (interleukin 6)
- POMC (proopiomelanocortin)
- IL23A (interleukin 23 subunit alpha)
